Aspartame
Homo sapiens, Harmonizome dataset CTD Gene-Chemical Interactions

Link: http://ctdbase.org/detail.go?type=chem&acc=D001218
Set type: chemical
Association: gene-chemical associations by manual literature curation
Measurement: association by literature curation

Genes (18):
ACHE, CYP1A1, CYP1A2, CYP2E1, F2, IL6, INS, KDR, LEP, MAPK1, MAPK3, NPY, POMC, SLC15A1, TAS1R2, TAS1R3, TRPV1, VEGFA
